Organism: Homo sapiens
Source: Harmonizome dataset GeneRIF Biological Term Annotations
Set type: biological term
Association: gene-biological term associations from literature-supported statements describing functions of genes
Measurement: association by literature curation

Genes (54):
- ADIPOQ (adiponectin, C1Q and collagen domain containing)
- TNFRSF4 (TNF receptor superfamily member 4)
- RELA (RELA proto-oncogene, NF-kB subunit)
- LGALS8 (galectin 8)
- PRKCD (protein kinase C delta)
- MTOR (mechanistic target of rapamycin kinase)
- F7 (coagulation factor VII)
- INPPL1 (inositol polyphosphate phosphatase like 1)
- PDCD1 (programmed cell death 1)
- PDK4 (pyruvate dehydrogenase kinase 4)
- GSK3B (glycogen synthase kinase 3 beta)
- TWIST1 (twist family bHLH transcription factor 1)
- TP53 (tumor protein p53)
- PDPK1 (3-phosphoinositide dependent protein kinase 1)
- PIK3CG (phosphatidylinositol-4,5-bisphosphate 3-kinase catalytic subunit gamma)
- PRKAA1 (protein kinase AMP-activated catalytic subunit alpha 1)
- IGF1R (insulin like growth factor 1 receptor)
- PDGFRA (platelet derived growth factor receptor alpha)
- MIR34A (microRNA 34a)
- PTEN (phosphatase and tensin homolog)
- PHF20 (PHD finger protein 20)
- MET (MET proto-oncogene, receptor tyrosine kinase)
- RAF1 (Raf-1 proto-oncogene, serine/threonine kinase)
- AKTIP (AKT interacting protein)
- THEM4 (thioesterase superfamily member 4)
- PRKDC (protein kinase, DNA-activated, catalytic subunit)
- PDE4A (phosphodiesterase 4A)
- AKT1 (AKT serine/threonine kinase 1)
- HMOX1 (heme oxygenase 1)
- PDGFRB (platelet derived growth factor receptor beta)
- SLC2A3 (solute carrier family 2 member 3)
- MAPK3 (mitogen-activated protein kinase 3)
- AKT2 (AKT serine/threonine kinase 2)
- COL18A1 (collagen type XVIII alpha 1 chain)
- CD14 (CD14 molecule)
- DNMT1 (DNA methyltransferase 1)
- PIK3CA (phosphatidylinositol-4,5-bisphosphate 3-kinase catalytic subunit alpha)
- PIK3R1 (phosphoinositide-3-kinase regulatory subunit 1)
- PRKACB (protein kinase cAMP-activated catalytic subunit beta)
- ARRB1 (arrestin beta 1)
- MAPK1 (mitogen-activated protein kinase 1)
- SKP2 (S-phase kinase associated protein 2)
- RET (ret proto-oncogene)
- KCNJ2 (potassium inwardly rectifying channel subfamily J member 2)
- CASP8 (caspase 8)
- PIKFYVE (phosphoinositide kinase, FYVE-type zinc finger containing)
- FGF2 (fibroblast growth factor 2)
- FLNC (filamin C)
- MAPK14 (mitogen-activated protein kinase 14)
- KCNH2 (potassium voltage-gated channel subfamily H member 2)
- FOXO1 (forkhead box O1)
- PTK2B (protein tyrosine kinase 2 beta)
- RPS6KB2 (ribosomal protein S6 kinase B2)
- NOS3 (nitric oxide synthase 3)

Set: pkb
